Organism: Homo sapiens
Source: miEAA, GO Annotations indirect mature

microRNAs (24):
- hsa-miR-1253
- hsa-miR-1825
- hsa-miR-185-5p
- hsa-miR-218-5p
- hsa-miR-3194-5p
- hsa-miR-4251
- hsa-miR-4306
- hsa-miR-4428
- hsa-miR-4444
- hsa-miR-4480
- hsa-miR-4644
- hsa-miR-4676-5p
- hsa-miR-4786-3p
- hsa-miR-548u
- hsa-miR-571
- hsa-miR-575
- hsa-miR-6077
- hsa-miR-6079
- hsa-miR-6770-5p
- hsa-miR-6858-3p
- hsa-miR-7-5p
- hsa-miR-7161-5p
- hsa-miR-8087
- hsa-miR-99b-5p

microRNA set: clustering of voltage-gated potassium channels (GO:0045163)
